Organism: Drosophila melanogaster
Source: FlyEnrichr library GO Biological Process 2018
Set type: genes annotated to a Gene Ontology biological process

Genes (36):
CG7860, CG8728, CG32500, UQCR-C2, Mmp2, Dredd, snk, Pop5, tld, CG7791, CG4678, svr, gd, rho-7, Lipt1, CG4372, ndl, CG10474, CG13623, Semp1, CG1827, UQCR-C1, aph-1, rho-5, wbl,
Lipt2, tok, Las, Tasp1, MagR, Nct, CG3589, CG46339, pip, por, SCAP

Gene list: protein maturation (GO:0051604)
